# regulation of amyloid fibril formation

Organism: Homo sapiens
Source: miEAA, miRPathDB GO Biological process mature

microRNAs (3):
- hsa-miR-1185-1-3p
- hsa-miR-1185-2-3p
- hsa-miR-199a-5p
